Organism: Candida tropicalis MYA-3404
Source: Gene Ontology annotations
Aspect: biological process
Evidence codes: IEA electronic annotation

Genes annotated directly (1):
- MGM101 (Mgm101p): acts upstream of or within, IEA

GO term: mitochondrion DNA recombination
Any DNA recombination that takes place in mitochondrion.
Identifier: GO:1905951
Synonyms: DNA recombination in mitochondria
Parent terms: is a DNA recombination; is a mitochondrial DNA metabolic process
